# UDP-glucose transmembrane transporter activity

Organism: Candida albicans SC5314
Source: Gene Ontology annotations
Aspect: molecular function
Evidence codes: IBA biological aspect of ancestor

Enables the transfer of a UDP-glucose from one side of a membrane to the other. UDP-glucose is a substance composed of glucose in glycosidic linkage with uridine diphosphate.

Genes annotated directly (1):
- HUT1 (Hut1p): enables, IBA

Identifier: GO:0005460
Parent terms: is a pyrimidine nucleotide-sugar transmembrane transporter activity
